# LINC02177

Organism: Homo sapiens
Source: Enrichr library lncHUB lncRNA Co-Expression
Set type: genes whose expression correlates most with the named gene across public RNA-seq samples
Resource: https://amp.pharm.mssm.edu/lnchub/

Genes (100):
- A1CF (APOBEC1 complementation factor)
- ABCB4 (ATP binding cassette subfamily B member 4)
- ABCC6 (ATP binding cassette subfamily C member 6)
- ABCG5 (ATP binding cassette subfamily G member 5)
- ABCG8 (ATP binding cassette subfamily G member 8)
- ACSM5 (acyl-CoA synthetase medium chain family member 5)
- ADH1A (alcohol dehydrogenase 1A (class I), alpha polypeptide)
- AFM (afamin)
- AGMO (alkylglycerol monooxygenase)
- AGT (angiotensinogen)
- ALDH5A1 (aldehyde dehydrogenase 5 family member A1)
- ANG (angiogenin)
- ANGPTL3 (angiopoietin like 3)
- ANKS4B (ankyrin repeat and sterile alpha motif domain containing 4B)
- APOB (apolipoprotein B)
- ASAH2B (N-acylsphingosine amidohydrolase 2B)
- ASGR1 (asialoglycoprotein receptor 1)
- C5 (complement C5)
- C8A (complement C8 alpha chain)
- C8B (complement C8 beta chain)
- CCL15 (C-C motif chemokine ligand 15)
- CDHR5 (cadherin related family member 5)
- CES2 (carboxylesterase 2)
- CFHR2 (complement factor H related 2)
- CPB2 (carboxypeptidase B2)
- CPN2 (carboxypeptidase N subunit 2)
- CREB3L3 (cAMP responsive element binding protein 3 like 3)
- CYP4F2 (cytochrome P450 family 4 subfamily F member 2)
- CYP8B1 (cytochrome P450 family 8 subfamily B member 1)
- DAO (D-amino acid oxidase)
- F11 (coagulation factor XI)
- F12 (coagulation factor XII)
- F2 (coagulation factor II, thrombin)
- F7 (coagulation factor VII)
- F9 (coagulation factor IX)
- GBP7 (guanylate binding protein 7)
- GCKR (glucokinase regulator)
- GJB1 (gap junction protein beta 1)
- GLYCTK (glycerate kinase)
- GYS2 (glycogen synthase 2)
- HAAO (3-hydroxyanthranilate 3,4-dioxygenase)
- HAO1 (hydroxyacid oxidase 1)
- HCN3 (hyperpolarization activated cyclic nucleotide gated potassium channel 3)
- HNF1A (HNF1 homeobox A)
- HNF4A (hepatocyte nuclear factor 4 alpha)
- HPX (hemopexin)
- HSD17B13 (hydroxysteroid 17-beta dehydrogenase 13)
- IL27 (interleukin 27)
- INHBC (inhibin subunit beta C)
- ITIH1 (inter-alpha-trypsin inhibitor heavy chain 1)
- ITIH4 (inter-alpha-trypsin inhibitor heavy chain 4)
- KDM8 (lysine demethylase 8 (putative))
- KLKB1 (kallikrein B1)
- LEAP2 (liver enriched antimicrobial peptide 2)
- MASP1 (MBL associated serine protease 1)
- MASP2 (MBL associated serine protease 2)
- MLXIPL (MLX interacting protein like)
- MOGAT2 (monoacylglycerol O-acyltransferase 2)
- MOGAT3 (monoacylglycerol O-acyltransferase 3)
- MPST (mercaptopyruvate sulfurtransferase)
- MTTP (microsomal triglyceride transfer protein)
- NADK2 (NAD kinase 2, mitochondrial)
- NAT2 (N-acetyltransferase 2)
- NR1I2 (nuclear receptor subfamily 1 group I member 2)
- PANK1 (pantothenate kinase 1)
- PCK2 (phosphoenolpyruvate carboxykinase 2, mitochondrial)
- PIPOX (pipecolic acid and sarcosine oxidase)
- PKLR (pyruvate kinase L/R)
- PPARA (peroxisome proliferator activated receptor alpha)
- PRAP1 (proline rich acidic protein 1)
- PROC (protein C, inactivator of coagulation factors Va and VIIIa)
- PROX1 (prospero homeobox 1)
- PRR23D1 (proline rich 23 domain containing 1)
- PRR23D2 (proline rich 23 domain containing 2)
- PXMP2 (peroxisomal membrane protein 2)
- RIDA (reactive intermediate imine deaminase A)
- SATB2 (SATB homeobox 2)
- SEC16B (SEC16 homolog B, endoplasmic reticulum export factor)
- SERPINA10 (serpin family A member 10)
- SERPIND1 (serpin family D member 1)
- SLC17A2 (solute carrier family 17 member 2)
- SLC22A25 (solute carrier family 22 member 25)
- SLC22A7 (solute carrier family 22 member 7)
- SLC25A18 (solute carrier family 25 member 18)
- SLC25A20 (solute carrier family 25 member 20)
- SLC2A2 (solute carrier family 2 member 2)
- SLC30A10 (solute carrier family 30 member 10)
- SLC35D1 (solute carrier family 35 member D1)
- SLC38A3 (solute carrier family 38 member 3)
- SLC6A1 (solute carrier family 6 member 1)
- SLCO1B1 (solute carrier organic anion transporter family member 1B1)
- TFR2 (transferrin receptor 2)
- TLCD4 (TLC domain containing 4)
- TM6SF2 (transmembrane 6 superfamily member 2)
- TMEM150B (transmembrane protein 150B)
- TST (thiosulfate sulfurtransferase)
- TTC38 (tetratricopeptide repeat domain 38)
- TTPA (alpha tocopherol transfer protein)
- UPB1 (beta-ureidopropionase 1)
- ZNF511-PRAP1 (ZNF511-PRAP1 readthrough)
